Organism: Homo sapiens
Source: Harmonizome dataset DISEASES Text-mining Gene-Disease Association Evidence Scores 2025
Set type: disease
Association: gene-disease associations from automated text-mining of biomedical literature
Measurement: association by text-mining

Genes (20):
- GLMN (glomulin)
- CALD1 (caldesmon 1)
- CD34 (CD34 molecule)
- SYP (synaptophysin)
- PECAM1 (platelet and endothelial cell adhesion molecule 1)
- KIT (KIT proto-oncogene, receptor tyrosine kinase)
- NCAM1 (neural cell adhesion molecule 1)
- ZNF444 (zinc finger protein 444)
- CD99L2 (CD99 molecule like 2)
- MYH14 (myosin heavy chain 14)
- RECQL4 (RecQ like helicase 4)
- BCL2 (BCL2 apoptosis regulator)
- CD99 (CD99 molecule (Xg blood group))
- TP53 (tumor protein p53)
- MED12 (mediator complex subunit 12)
- SMARCB1 (SWI/SNF related BAF chromatin remodeling complex subunit B1)
- KRT18 (keratin 18)
- BRAF (B-Raf proto-oncogene, serine/threonine kinase)
- ALPG (alkaline phosphatase, germ cell)
- HEATR3 (HEAT repeat containing 3)

Set: Glomangiosarcoma
